GO term: pronephros development
Species: Macaca mulatta
Database: Gene Ontology annotations
Description: The process whose specific outcome is the progression of the pronephros over time, from its formation to the mature structure. In mammals, the pronephros is the first of the three embryonic kidneys to be established and exists only transiently. In lower vertebrates such as fish and amphibia, the pronephros is the fully functional embryonic kidney and is indispensable for larval life.
Identifier: GO:0048793
Synonyms: pronephric kidney development
Parent terms: is a kidney development
Child terms with annotated genes: pronephric nephron development (2); glomus development (1); pronephros morphogenesis (1)
Aspect: biological process
Evidence codes: IBA biological aspect of ancestor; IEA electronic annotation

Genes annotated directly (4):
- OSR1 (odd-skipped related transcription factor 1): involved in, IBA; IEA
- OSR2 (odd-skipped related transciption factor 2): involved in, IBA
- HNF1B (HNF1 homeobox B): involved in, IEA
- LHX1 (LIM homeobox 1): involved in, IEA

Further genes annotated to more specific terms (2):
SEC61A1, WT1
